# lysine transport

Organism: Macaca mulatta
Source: Gene Ontology annotations
Aspect: biological process
Evidence codes: IEA electronic annotation

The directed movement of lysine, 2,6-diaminohexanoic acid, into, out of or within a cell, or between cells, by means of some agent such as a transporter or pore.

Genes annotated directly (2):
- SLC66A1 (solute carrier family 66 member 1): involved in, IEA
- SLC7A1 (solute carrier family 7 member 1): involved in, IEA

Identifier: GO:0015819
Parent terms: is a basic amino acid transport; is a L-lysine transport
